PMC6329799-41467 2018 8076 MOESM5 ESM.xlsx-up-Gene ID
Homo sapiens, Enrichr library Rummagene signatures

Study: PMC6329799
Set type: gene sets mined from supplementary tables of open-access papers
Resource: https://rummagene.com/

Labelled up (1219):
AARS1, AATF, ABHD14B, ABHD4, ACAD11, ACBD6, ACIN1, ACTN1, ADA, ADD1, ADIPOR1, ADM, ADNP, AFDN, AFF2, AGBL5, AGO1, AGPAT3, AHNAK, AHRR, AJUBA, AK2, AK4, AK4P3, AKAP10,
AKAP7, AKAP8L, AKNA, AKR1A1, AKT3, ALDH5A1, ALDH6A1, ALDOA, ALDOC, ALKBH5, ALKBH7, ALPK1, AMPD2, ANKRD11, ANKRD37, ANKRD40, ANKZF1, ANP32A, ANP32B, ANP32CP, ANXA11, ANXA2R, AP2B1, AP3D1, APEX1,
APLP2, APMAP, APOL6, APOLD1, APOM, APP, AQR, ARHGAP11A, ARHGAP15, ARHGAP17, ARHGEF10L, ARHGEF18, ARHGEF2, ARID1A, ARID1B, ARIH2, ARL6IP4, ARPC3, ASAH1, ASB2, ASNS, ASS1, ASXL2, ATF4, ATF5,
ATF6B, ATF7, ATF7IP, ATP13A2, ATP13A3, ATP5F1B, ATP8B3, ATP9A, ATRN, ATXN2, ATXN2L, ATXN7, ATXN7L3B, B4GALT1, B4GALT5, BAG6, BAIAP2, BAZ2A, BBC3, BBX, BCAS3, BCKDHA, BCKDK, BCL6, BHLHE40,
BHLHE41, BIN1, BLVRB, BMI1, BNIP3, BNIP3L, BOP1, BRD3OS, BRD4, BRD8, BRF2, BTAF1, BTBD2, BTBD7, BTF3L4, C2, CA5B, CAB39L, CABIN1, CACNA1E, CACNA2D3, CACUL1, CAD, CALCOCO1, CALCOCO2,
CALML4, CAMKK2, CARHSP1, CARS1, CASC3, CBLL1, CBLL2, CBS, CBX4, CCAR2, CCDC112, CCDC12, CCDC121, CCDC142, CCDC47, CCDC61, CCDC9, CCDC90B, CCDC91, CCNA1, CCNA2, CCNB1, CCNG1, CCNI, CCNYL1,
CCNYL2, CCNYL3, CCPG1, CCT3, CCT4, CCT5, CD300A, CD47, CD48, CD74, CD84, CDC25B, CDC37, CDCA7L, CDCA8, CDK18, CDK4, CDK6, CDKN1B, CDKN2C, CDPF1, CDT1, CDYL, CELSR2, CELSR3,
CENPC, CENPF, CENPH, CEP250, CEP350, CEP57, CEP68, CEP72, CFAP36, CFB, CFDP1, CGNL1, CHAC1, CHAF1A, CHCHD6, CHD2, CHD3, CHD4, CHMP2A, CHRAC1, CIRBP, CIRSR, CIT, CIZ1, CKAP5,
CLDN4, CLEC12A, CLIC4, CLIP2, CLK1, CLK2, CLPX, CLSTN1, CLTA, CMIP, CMSS1, CMTM3, CNBP, CNOT1, CNOT12, CNOT8, CNP, CNTRL, COASY, COL23A1, COLGALT1, COLQ, COMMD3, COMMD3-BMI1, COPS6,
COPS7A, COPS7B, COQ7, COQ8A, COX5B, COX7C, CPNE1, CPOX, CPSF1, CPT1C, CREBBP, CRLF2, CRNKL1, CRTAP, CRYBG3, CS, CSNK1E, CSTA, CSTF2T, CTDNEP1, CTH, CTNNA1, CTNNBL1, CTR9, CUX2,
CWC27, CWF19L2, CXCR4, CXXC1, CYB5R3, CYFIP2, CYP46A1, CYS1, CYTH3, DAAM1, DARS1, DAZAP1, DCAF12, DCTN1, DDIT3, DDIT4, DDT, DDTL, DDX10, DDX18, DDX24, DDX41, DDX46, DDX54, DELE1,
DENND1A, DEPDC1B, DEPTOR, DHFR, DHFR2, DHRS3, DHX38, DIAPH1, DKC1, DLGAP3, DNAH1, DNAH10, DNAH11, DNAI4, DNAJC12, DNAJC2, DNAJC7, DNASE1, DNMT1, DOCK8, DOT1L, DPCD, DPYD, DPYSL2, DTD1,
DUS3L, DUSP16, DUSP22, DUSP3, DVL2, DYM, DYNC1H1, EAPP, ECE1, ECI1, ECSIT, EDC4, EEF1A1, EEF1A1P5, EEF1B2, EEF1D, EEF1G, EEF2, EFNA3, EGLN1, EHMT2, EIF1, EIF2S2, EIF2S3, EIF2S3B,
EIF3A, EIF3C, EIF3CL, EIF3D, EIF3F, EIF3G, EIF3H, EIF3I, EIF3L, EIF4A1, EIF4B, EIF4E2, EIF4EBP1, EIF4EBP2, EIF4H, EIF5B, ELFN2, ELMO1, ELP3, EMD, ENO1, EP400, EPB41, EPN1, EPRS1,
ERCC5, ERI3, ERLIN1, ERMP1, ERO1A, ESYT1, ETS2, ETV5, EXOC3, EXOC4, EZR, F13A1, F2R, FAF1, FAM107B, FAM117A, FAM120A, FAM162A, FAM168A, FAM204A, FAM234B, FANCE, FAR2, FARP1, FAXDC2,
FBL, FBXL16, FBXO10, FBXO16, FBXW4, FCGR2A, FCGR2B, FCGR2C, FCHO1, FEM1C, FKBP4, FKBP5, FKRP, FLI1, FLNB, FOXN3, FOXO3, FOXP4, FSTL3, FYCO1, FYN, FZD2, H2AZ2, H6PD, HAUS4,
HDAC5, HDGFL2, HEBP1, HERPUD1, HEXA, HFE, HGF, HHIPL1, HIC1, HILPDA, HIRIP3, HK2, HLA-DRA, HLA-DRB1, HLA-DRB3, HLA-DRB4, HLA-DRB5, HLCS, HMG20A, HMGA1, HMGB2, HMGN2, HNRNPA0, HNRNPA1, HNRNPA1L2,
HNRNPA1L3, HNRNPA3, HNRNPDL, HNRNPK, HNRNPR, HNRNPU, HNRNPUL1, HNRNPUL2, HOXA13, HPCAL1, HPRT1, HSDL1, HSP90AB1, HSP90AB3P, HSPA13, HSPBP1, HUWE1, IFT38, INTS13, INTS14, IRAG2, JADE2, JCAD, JDP2, JUP,
KANSL1, KANSL3, KAT7, KAT8, KATNB1, KBTBD11, KCNA3, KCTD3, KDELR1, KDM1A, KDM3A, KDM4B, KDM5B, KDM7A, KHDRBS1, KHSRP, KIF15, KIF20A, KIF26B, KIF2C, KIF4A, KIF4B, KLF13, KLF9, KLHL12,
KLHL36, KLHL5, KMT2E, KRT222, KSR1, KTN1, LAMP5, LARP1, LARS2, LATS2, LDHA, LEO1, LETMD1, LGALS8, LHFPL5, LHX6, LIG1, LIMD1, LIMK1, LMNB1, LMO4, LMO7, LNPK, LONP1, LPGAT1,
LRP3, LRRC8A, LRRC8D, LRRCC1, LRRFIP1, LSM14B, LTA4H, LUC7L3, LYL1, LZTFL1, MACF1, MACO1, MACROD1, MAD2L2, MAF1, MAGED1, MAN2C1, MANBA, MAP1A, MAP2K5, MAP4, MAP4K4, MAPK1, MAPKAPK2, MAPKAPK5,
MAPT, MARF1, MAST1, MATR3, MAZ, MBD6, MBTPS1, MCM2, MCM4, MCM5, MCM6, MCM7, MDC1, MDFI, MDH1, ME3, MECR, MED12, MED13L, MED15, MED25, MED29, MED9, MEF2C, MEF2D,
METAP2, METTL23, MFGE8, MGAT4B, MIA3, MICAL1, MICOS13, MID1IP1, MIDEAS, MIF, MIMS1, MKI67, MKRN1, MKRN4P, MLLT1, MLLT6, MLST8, MMP15, MMS19, MNS1, MORC3, MPI, MPRIP, MRPL10, MRPL18,
MRPL24, MRPL48, MRPL53, MRPS18A, MRPS22, MRPS6, MRPS9, MRTFA, MSH5, MSN, MT1X, MT2A, MTA1, MTFP1, MTHFD1, MTHFD1L, MTHFD2, MTIF2, MTMR4, MTO1, MTR, MTRFR, MXD1, MXRA8, MYADM,
MYB, MYCBP2, MYH10, MYH9, MYLIP, MYO10, MYO18A, NACA, NARF, NAT10, NAV2, NBAS, NCAPD2, NCAPH, NCKIPSD, NCOA6, NCOR2, NDRG1, NDUFA5, NDUFAF3, NDUFB9, NDUFS4, NEDD9, NEK2, NELFE,
NF2, NFIL3, NFYC, NHSL1, NIBAN1, NIPAL3, NKAP, NLRP12, NLRP3, NMNAT3, NNT, NOA1, NOAZFP, NOB1, NOC2L, NOL7, NOL8, NONO, NOP14, NOSIP, NOTCH2, NPC1, NPEPPS, NPM1, NPRL3,
NR3C1, NR5A2, NREP, NRF1, NRGN, NRM, NSA2, NSD2, NSRP1, NUCLEOLIN, NUF2, NUMA1, NUP188, NUP210, OCRL, ODC1, OGA, OGT, ORC1, OSGEP, OXSR1, P2RX7, P4HA1, PABPC1, PABPC3,
PAG1, PAICS, PARP1, PARP16, PATL1, PBXIP1, PCBP2, PCDHGB2, PCIF1, PCK2, PCM1, PCNT, PDAP1, PDCD4, PDCD6, PDCD6IP, PDE4B, PDE9A, PDK1, PDPR, PEAK1, PEBP1, PER1, PER2, PES1,
PEX11B, PFAS, PFKFB4, PGAM1, PGAM4, PGK1, PGM1, PHACTR1, PHACTR4, PHC2, PHF10, PHF19, PHF20, PHF21A, PHF3, PHF6, PHGDH, PHIP, PHLDB3, PHLPP1, PIGT, PIK3CG, PIM1, PIMREG, PITPNM3,
PKD1, PLA2G4A, PLAGL2, PLEK, PLEKHA8, PLEKHA8P1, PLEKHG3, PLK1, PLOD1, PLPPR3, PLXNA1, PLXNC1, PLXND1, PNCK, PNISR, PNN, PNRC1, PODXL2, POFUT4, POLD1, POLL, POLR1B, POLR1H, POLR2J, POLR2J2,
POLR2J3, POU2F1, PPA1, PPARD, PPARGC1A, PPCS, PPDPF, PPIL2, PPM1G, PPM1M, PPME1, PPP1R3B, PPP2CA, PPP2R1A, PPP2R3B, PPP2R5D, PPP3R1, PPP6R1, PRDX6, PREPL, PREX1, PRKAG1, PRKAR2A, PRKCE, PRKDC,
PRKRIP1, PROSER2, PROSER3, PRPF19, PRPF6, PRPF8, PRR11, PRRC2A, PRTN3, PRX, PSAP, PSAT1, PSCA, PSIP1, PTBP1, PTCH1, PTDSS1, PTDSS2, PTPA, PTPN2, PTPRA, PTPRF, PUM1, PXN, R3HDM2,
RAB33A, RAB3GAP1, RABEP1, RABEPK, RABL6, RACGAP1, RAD21, RAD23A, RAD50, RAD51AP1, RAD54L, RALBP1, RALY, RANGAP1, RASA3, RASA4, RASA4B, RAVER1, RBBP6, RBFOX2, RBM10, RBM22, RBM33, RBM42, RCCD1,
RCSD1, RDX, RECQL5, RERE, RFC1, RFX1, RFX2, RFX7, RFXAP, RHEBL1, RICTOR, RIMBP3, RIMBP3B, RIMBP3C, RIMS3, RIOX2, RLF, RNASEH2A, RNF113A, RNF169, RNF181, RNF187, RNF19A, RNF20, RNF220,
RNF26, RNF40, RNF41, RNF44, RNMT, RORB, RPAP1, RPL10A, RPL11, RPL12, RPL13, RPL13A, RPL15, RPL19, RPL21, RPL23, RPL23A, RPL26, RPL26L1, RPL27A, RPL28, RPL29, RPL3, RPL30, RPL31,
RPL32, RPL36, RPL36A, RPL37, RPL4, RPL5, RPL6, RPL7, RPL7A, RPL8, RPL9, RPLP0, RPLP0P6, RPLP2, RPRD2, RPS15A, RPS16, RPS17, RPS18, RPS19, RPS2, RPS24, RPS25, RPS3, RPS3A,
RPS5, RPS6, RPS6KA4, RPS8, RPS9, RPSA, RPSA2, RPTOR, RRBP1, RREB1, RSBN1, RSF1, RSL1D1, RSL24D1, RSPH9, RUNDC1, RUNX1, RUSF1, RUVBL2, SAE1, SAMD1, SARS2, SART1, SART3, SCAMP1,
SCFD1, SCRN2, SCYL3, SDC4, SDCBP2, SDHA, SDHB, SDK1, SEC63, SEL1L3, SEMA4B, SEMA4D, SERPINE1, SERPINE2, SESN2, SF3A1, SF3A2, SF3A3, SF3B1, SF3B2, SFMBT2, SFXN2, SFXN3, SGPL1, SH3BP5,
SH3PXD2B, SH3RF3, SHMT2, SIAH2, SIN3A, SKA2, SLC1A4, SLC1A5, SLC25A5, SLC2A1, SLC2A14, SLC2A3, SLC2A5, SLC38A2, SLC39A14, SLC3A2, SLC4A7, SLC5A2, SLC6A12, SLC6A8, SLC7A1, SLC7A11, SLC7A5, SLC9A3, SLPI,
SMAD3, SMAP2, SMARCA2, SMARCA4, SMARCB1, SMARCC1, SMARCC2, SMARCD1, SMARCD2, SMARCE1, SMC1A, SMC2, SMC3, SMC4, SMG6, SMG9, SMS, SMYD3, SNAPC1, SNAPC3, SNRK, SNRNP200, SNRNP48, SNRPA, SNTB1,
SNTB2, SNUPN, SORCS2, SORL1, SP1, SPAG5, SPEN, SPTAN1, SPTBN1, SREBF1, SREK1, SRP14, SRPK1, SRPK2, SRRM2, SRSF4, SSRP1, ST13, ST13P4, ST13P5, ST3GAL3, ST6GALNAC2, STAR, STAT5B, STEAP3,
STING1, STK10, STK24, STK35, STOM, STRBP, STT3A, STX6, SUN2, SUPT5H, SV2B, SYAP1, SYK, SYNE3, TAOK3, TAP2, TARS1, TASL, TAX1BP1, TBC1D2B, TCAF2, TCAF2C, TCEA1, TCERG1, TCF12,
TCF3, TCHP, TCOF1, TENM4, TERT, TET1, TFDP2, TFEC, TFG, THBS4, THOC3, THOC5, THRAP3, TIAM1, TICRR, TIFA, TIFAB, TIMELESS, TIMM44, TIMP2, TJP2, TK1, TLN1, TLN2, TMBIM6,
TMCO6, TMED10, TMEM129, TMEM209, TMEM231, TMEM268, TNFRSF10A, TNFRSF10B, TNFRSF10C, TNFRSF10D, TNIK, TNIP1, TNKS, TNPO3, TNS1, TNS3, TNXA, TNXB, TOMM20, TONSL, TOP1, TOP1MT, TOP2A, TPI1, TPR,
TPSAB1, TPSB2, TPT1, TPT1P8, TPTEP2-CSNK1E, TPX2, TRAF3IP3, TRAP1, TRIB3, TRIM28, TRIM36, TRIM71, TRIT1, TRMT10A, TRMT11, TRRAP, TSC22D3, TSPYL2, TTC39C, TTC7A, TUBB, TUBE1, TUBGCP4, TUFM, TULP3,
U2AF2, U2SURP, UBA2, UBC, UBE2O, UBE3C, UBE4B, UBR5, UBXN1, UCP2, UFSP2, ULBP1, ULBP2, ULBP3, UNC13B, UPK3BL1, UQCRC1, UQCRH, UQCRHL, USE1, USP28, USP39, UTRN, VEGFA, VGLL4,
VKORC1, VLDLR, VPS72, VWF, WARS1, WASF1, WASF2, WDFY2, WDR19, WDR31, WDR45B, WDR48, WDR49, WDR54, WDR59, WDTC1, WHAMM, WIPF2, XAB2, XBP1, XPC, XPO6, XRCC5, XRRA1, YARS1,
YEATS2, YJU2, YPEL1, YPEL2, YTHDC1, YWHAE, ZBED3, ZBTB12, ZBTB40, ZC3H12D, ZC3H13, ZCRB1, ZEB2, ZKSCAN8, ZMYM3, ZNF117, ZNF12, ZNF236, ZNF282, ZNF292, ZNF318, ZNF395, ZNF419, ZNF428, ZNF436,
ZNF490, ZNF503, ZNF512, ZNF595, ZNF618, ZNF687, ZNF708, ZNF716, ZNF718, ZNF726, ZNF728, ZNF732, ZNF773, ZNF90, ZNRF1, ZRSR2, ZRSR2P1, ZSWIM9, ZYX
